GO term: TSC1-TSC2 complex
Species: Canis lupus familiaris
Database: Gene Ontology annotations
Description: A protein complex consisting of at least tumerin and hamartin; its formation may regulate hamartin homomultimer formation. The complex acts as a GTPase activating protein (GAP) for the small GTPase (Rheb), and inhibits the TOR signaling pathway.
Identifier: GO:0033596
Synonyms: tuberin-hamartin complex; tuberous sclerosis complex
Parent terms: is a protein-containing complex; part of cytosol
Aspect: cellular component
Evidence codes: IBA biological aspect of ancestor; IEA electronic annotation

Genes annotated directly (3):
- TBC1D7 (TBC1 domain family member 7): part of, IBA; IEA
- TSC1 (TSC complex subunit 1): part of, IBA; IEA
- TSC2 (TSC complex subunit 2): part of, IEA; IBA
